CENPA (centromere protein A)
Homo sapiens, ChEA3 tissue library, other lower GI

Content: genes co-expressed with the factor in samples of this tissue

Co-expressed genes (300):
DLGAP5, E2F7, CEP55, CDK1, NUF2, SMC4, CCNA2, SHCBP1, CENPH, CIP2A, HMMR, TTK, MZT1, ANP32E, RP11-420K14.3, RUMY4, NDC80, TOP2A, PLK4, KIF14, ZNF367, PBK, FBXO5, ZNF849P, DEPDC1,
ARHGAP11A, KIF11, CKAP2L, EZH2, MTPN, RACGAP1, DDIAS, ADAMTS20, NUCKS1, CENPE, ECT2, NAP1L1, PGRMC1, MSANTD3-TMEFF1, DEK, BUB1B, RUMY3, NUDT21, RAD51AP1, FBXL21P, UBE2FP3, EDAR, TMEFF1, RMI1, AC007204.3,
CBLN4, MTFR2, BNIP3P15, MELK, WDHD1, NCAPG2, DPY19L1, MAD2L1, USP1, ZWILCH, C18orf54, DCPH1, RP11-478C6.6, KIF23, KIF15, RFC3, NCAPG, HMGN1, AC073415.2, RP11-746P2.3, RCN2, LIN9, P2RY14, PCNA, RP11-478C6.5,
DTL, PSIP1, ZNF730, PTGES3, HNRNPA2B1, AC079753.5, HMGB1, ZNF732, ELOVL4, DSCC1, SKA3, CCNE2, CKAP2, SPIN4, PHF6, RBBP4, CDCA2, BORA, CRISPLD1, DUT, NHS, RANP4, FANCL, RP11-564D11.3, SKA2,
ZNF726, MCIDAS, GASK1B, HMGN1P13, SYCP2, TCAF1, GGH, TAS2R10, PARPBP, MYBL1, RP11-793H4.1, CYCSP34, HNRNPD, SET, RP11-611L7.2, PPP4R4, VWC2, SMC2, HNRNPH1, KIF20B, EXO1, KIF18A, CCNB1, DSG4, CENPI,
VN1R93P, NPM1P9, RUMY2, KNL1, MSTN, GLRB, SCML1, DNAJC10, NDC1, TMPO, SRSF1, ZNF729, ZNF887P, CTD-2542C24.14, PJVK, GPM6B, ARL15, NEMP1, HDAC2, RGS7BP, SCML2, SUB1P1, HAT1, MCOLN2, KBTBD7,
GTF2A1, NUSAP1, FANCB, RP3-408N23.4, TSLIG3B, SNX6P1, NUDT10, ASPM, NXT2, NME8, VN1R42P, ZNF833P, CBX1, RP11-3B12.4, TMEM170B, TDRD15, EDDM3B, CDCA7, FGF8, AC005357.1, IMPACT, RP11-142C4.4, AP1S2, AC026369.1, FIGNL1,
TEX30, ASNSP3, TMPRSS11CP, PCDH19, LRRCC1, SRP9, GOLGA8CP, HNRNPK, AC004383.3, RERGL, NAP1L3, MYEF2, RBM11, DBX2, GDAP1, SNAP91, PLPPR5, RP11-173M1.5, MIS18BP1, LRRIQ3, RP11-562I5.2, ZFP69B, ANLN, MED21, BRIP1,
BNIP3P17, C4orf46, RMI2, MT-ATP8, RP11-606M12.1, RP11-724O16.1, AMOT, RP11-379B18.1, SERP1, RP11-562I5.1, RP11-390G14.1, CTC-260E6.9, RP11-210N13.1, FAM81A, AADAT, VN1R81P, THAP12P8, TCERG1, TMEM263, ADAMTS18, SLC25A40, DENR, TFB2M, FOXD4L5, CT55,
CYP4X1, ZNF572, SMIM17, TMED10, CTD-2561J22.2, C1orf185, RP11-258C19.4, RP11-797H7.1, IFT80, CMTR2, LHX9, CTD-2299I21.1, BNIP3P18, PABPC4L, MSH2, FANCI, SRSF10, LRRC63, RTKN2, KLKP1, AC022153.1, NEIL3, SLC39A8, CBFB, CTC-471J1.10,
AADACL3, TMEM123, VN1R108P, HNRNPA1P4, FXR1, PABIR2, LANCL1, C1GALT1P1, RAD23B, EIF1AX, PTGES3P2, CNTNAP3P1, ZNF285BP, THNSL1, SYNCRIP, ISOC1, C21orf91, AC008914.1, CCDC14, ERMN, LSM14A, BUB1, HNRNPA3P12, RP11-255H23.5, TFAM,
ERCC6L, NFYB, ACTL6A, NDUFAF4P3, RP11-242D8.2, HLTF, B3GALNT1, THUMPD1, MARCKS, EFHC2, ZNF117, RP11-453E17.4, CTD-2623N2.3, E2F8, RPL23AP20, BUB3, ST8SIA6, STT3B, RP11-386M24.1, HSF2, MSX2, COPS2, HESX1, ZNF146, GS1-304P7.1
